Gene list: ketone body metabolic process
Species: Homo sapiens
Database: Harmonizome dataset GO Biological Process Annotations 2025
Description: The chemical reactions and pathways involving ketone body. (Gene Ontology, GO_1902224)
Link: http://amigo.geneontology.org/amigo/term/GO:1902224
Set type: biological process
Association: gene-biological process associations from curated gene annotations
Measurement: association by literature curation

Genes (8):
- OXCT2 (3-oxoacid CoA-transferase 2)
- OXCT1 (3-oxoacid CoA-transferase 1)
- ACSS3 (acyl-CoA synthetase short chain family member 3)
- AACS (acetoacetyl-CoA synthetase)
- HMGCS2 (3-hydroxy-3-methylglutaryl-CoA synthase 2)
- HMGCL (3-hydroxy-3-methylglutaryl-CoA lyase)
- HMGCLL1 (3-hydroxy-3-methylglutaryl-CoA lyase like 1)
- SOAT1 (sterol O-acyltransferase 1)
